Organism: Homo sapiens
Source: Enrichr library Jensen TISSUES
Set type: genes or proteins expressed in a tissue or cell type
Resource: http://tissues.jensenlab.org/

Genes (10):
- CHAT (choline O-acetyltransferase)
- TCF20 (transcription factor 20)
- HNRNPF (heterogeneous nuclear ribonucleoprotein F)
- SLC25A1 (solute carrier family 25 member 1)
- PCBP3 (poly(rC) binding protein 3)
- PNOC (prepronociceptin)
- PSAP (prosaposin)
- ACAT2 (acetyl-CoA acetyltransferase 2)
- OPRM1 (opioid receptor mu 1)
- MBD2 (methyl-CpG binding domain protein 2)

Set: NS20Y_cell
